microRNA set: molecular function
Organism: Homo sapiens
Source: miEAA, miRPathDB GO Molecular function mature

microRNAs (111):
hsa-miR-24-3p, hsa-miR-19b-3p, hsa-miR-30e-5p, hsa-miR-4763-3p, hsa-miR-30c-5p, hsa-miR-493-5p, hsa-miR-548l, hsa-miR-195-5p, hsa-miR-222-3p, hsa-miR-1301-3p, hsa-miR-98-5p, hsa-miR-218-5p, hsa-miR-17-3p, hsa-let-7a-5p, hsa-miR-215-5p, hsa-miR-92b-3p, hsa-miR-193b-3p, hsa-miR-8085, hsa-miR-615-3p, hsa-miR-4791, hsa-miR-6731-5p, hsa-miR-296-3p, hsa-miR-18a-5p, hsa-miR-7157-5p, hsa-miR-186-5p,
hsa-miR-3201, hsa-miR-744-5p, hsa-miR-4721, hsa-miR-301a-3p, hsa-miR-10a-5p, hsa-miR-126-3p, hsa-miR-33a-5p, hsa-miR-324-5p, hsa-miR-424-5p, hsa-miR-145-5p, hsa-miR-96-5p, hsa-miR-9-5p, hsa-miR-497-5p, hsa-miR-27b-3p, hsa-miR-27a-3p, hsa-miR-26a-5p, hsa-miR-29b-3p, hsa-miR-128-3p, hsa-miR-148b-3p, hsa-miR-675-5p, hsa-miR-125b-5p, hsa-miR-125a-5p, hsa-miR-101-3p, hsa-miR-223-3p, hsa-miR-200b-3p,
hsa-miR-19a-3p, hsa-miR-30b-5p, hsa-miR-6835-3p, hsa-miR-106b-3p, hsa-miR-196b-5p, hsa-let-7c-5p, hsa-miR-877-3p, hsa-miR-15b-5p, hsa-miR-484, hsa-miR-6837-3p, hsa-miR-200c-3p, hsa-miR-155-5p, hsa-miR-99a-5p, hsa-miR-1-3p, hsa-miR-221-3p, hsa-miR-130b-3p, hsa-miR-203a-3p, hsa-miR-493-3p, hsa-miR-130a-3p, hsa-miR-30d-5p, hsa-miR-1207-5p, hsa-miR-15a-5p, hsa-miR-152-3p, hsa-miR-149-5p, hsa-miR-139-5p,
hsa-miR-2467-5p, hsa-miR-30a-5p, hsa-miR-3188, hsa-miR-5689, hsa-miR-199a-5p, hsa-miR-1229-3p, hsa-miR-6732-5p, hsa-miR-6825-5p, hsa-miR-31-5p, hsa-miR-4310, hsa-miR-412-3p, hsa-miR-3175, hsa-miR-205-5p, hsa-miR-107, hsa-miR-100-5p, hsa-miR-23b-3p, hsa-miR-25-3p, hsa-miR-103a-3p, hsa-miR-423-5p, hsa-miR-23a-3p, hsa-miR-4421, hsa-miR-182-5p, hsa-miR-21-5p, hsa-miR-6754-3p, hsa-miR-5692a,
hsa-miR-5699-3p, hsa-miR-342-3p, hsa-miR-34b-3p, hsa-miR-34a-5p, hsa-miR-214-3p, hsa-miR-148a-3p, hsa-miR-27a-5p, hsa-miR-198, hsa-miR-331-3p, hsa-miR-10b-5p, hsa-miR-29a-3p
